Compound: NVP-BEZ235
Species: Homo sapiens
Database: DSigDB
Evidence: ChEMBL activity

Targets (1):
- MTOR (mechanistic target of rapamycin kinase)
